Organism: Homo sapiens
Source: Harmonizome dataset Pathway Commons Protein-Protein Interactions
Set type: interacting protein
Association: protein-protein associations from low-throughput or high-throughput protein-protein interaction data
Measurement: association by data aggregation

Genes (110):
- ACTN2 (actinin alpha 2)
- AHR (aryl hydrocarbon receptor)
- AKAP9 (A-kinase anchoring protein 9)
- AKT1 (AKT serine/threonine kinase 1)
- ANKRD11 (ankyrin repeat domain 11)
- AR (androgen receptor)
- ARNT (aryl hydrocarbon receptor nuclear translocator)
- ATR (ATR checkpoint kinase)
- BRCA1 (BRCA1 DNA repair associated)
- CAD (carbamoyl-phosphate synthetase 2, aspartate transcarbamylase, and dihydroorotase)
- CAMK2A (calcium/calmodulin dependent protein kinase II alpha)
- CAMK2B (calcium/calmodulin dependent protein kinase II beta)
- CAMK2D (calcium/calmodulin dependent protein kinase II delta)
- CAMK2G (calcium/calmodulin dependent protein kinase II gamma)
- CARM1 (coactivator associated arginine methyltransferase 1)
- CC2D1A (coiled-coil and C2 domain containing 1A)
- CCND3 (cyclin D3)
- CCNT1 (cyclin T1)
- CDK4 (cyclin dependent kinase 4)
- CDK9 (cyclin dependent kinase 9)
- CHUK (component of inhibitor of nuclear factor kappa B kinase complex)
- CREBBP (CREB binding lysine acetyltransferase)
- CSNK2A1 (casein kinase 2 alpha 1)
- CTNNB1 (catenin beta 1)
- DDX17 (DEAD-box helicase 17)
- DDX5 (DEAD-box helicase 5)
- DLG4 (discs large MAGUK scaffold protein 4)
- DLX2 (distal-less homeobox 2)
- DLX5 (distal-less homeobox 5)
- EID1 (EP300 interacting inhibitor of differentiation 1)
- EP300 (EP300 lysine acetyltransferase)
- ESR1 (estrogen receptor 1)
- ESR2 (estrogen receptor 2)
- ESRRB (estrogen related receptor beta)
- FABP6 (fatty acid binding protein 6)
- FOS (Fos proto-oncogene, AP-1 transcription factor subunit)
- GMEB1 (glucocorticoid modulatory element binding protein 1)
- GRIN1 (glutamate ionotropic receptor NMDA type subunit 1)
- GRIN2A (glutamate ionotropic receptor NMDA type subunit 2A)
- GRIN2B (glutamate ionotropic receptor NMDA type subunit 2B)
- GRIN2C (glutamate ionotropic receptor NMDA type subunit 2C)
- GRIN2D (glutamate ionotropic receptor NMDA type subunit 2D)
- HIF1A (hypoxia inducible factor 1 subunit alpha)
- HNF4A (hepatocyte nuclear factor 4 alpha)
- HSPA2 (heat shock protein family A (Hsp70) member 2)
- IKBKB (inhibitor of nuclear factor kappa B kinase subunit beta)
- IKBKG (inhibitor of nuclear factor kappa B kinase regulatory subunit gamma)
- JUN (Jun proto-oncogene, AP-1 transcription factor subunit)
- KANK2 (KN motif and ankyrin repeat domains 2)
- KAT2B (lysine acetyltransferase 2B)
- KIF5A (kinesin family member 5A)
- KIF5B (kinesin family member 5B)
- KIF5C (kinesin family member 5C)
- MAGEA11 (MAGE family member A11)
- MAPK1 (mitogen-activated protein kinase 1)
- MAPK3 (mitogen-activated protein kinase 3)
- MEF2C (myocyte enhancer factor 2C)
- NCOA1 (nuclear receptor coactivator 1)
- NCOA3 (nuclear receptor coactivator 3)
- NEFL (neurofilament light chain)
- NKX2-1 (NK2 homeobox 1)
- NR1H2 (nuclear receptor subfamily 1 group H member 2)
- NR1I2 (nuclear receptor subfamily 1 group I member 2)
- NR3C1 (nuclear receptor subfamily 3 group C member 1)
- NR3C2 (nuclear receptor subfamily 3 group C member 2)
- NR4A1 (nuclear receptor subfamily 4 group A member 1)
- NR5A2 (nuclear receptor subfamily 5 group A member 2)
- OPN1LW (opsin 1, long wave sensitive)
- PGR (progesterone receptor)
- PIAS3 (protein inhibitor of activated STAT 3)
- PKN1 (protein kinase N1)
- PML (PML nuclear body scaffold)
- PPARD (peroxisome proliferator activated receptor delta)
- PPARG (peroxisome proliferator activated receptor gamma)
- PPFIA1 (PPFI scaffold protein A1)
- PPFIA4 (PPFI scaffold protein A4)
- PRMT1 (protein arginine methyltransferase 1)
- PSMB9 (proteasome 20S subunit beta 9)
- RARA (retinoic acid receptor alpha)
- RORA (RAR related orphan receptor A)
- RXRA (retinoid X receptor alpha)
- SIRT1 (sirtuin 1)
- SIRT2 (sirtuin 2)
- SIRT3 (sirtuin 3)
- SIRT4 (sirtuin 4)
- SIRT5 (sirtuin 5)
- SIRT6 (sirtuin 6)
- SIRT7 (sirtuin 7)
- SLC30A9 (solute carrier family 30 member 9)
- SMARCE1 (SWI/SNF related BAF chromatin remodeling complex subunit E1)
- SNW1 (SNW domain containing 1)
- SRA1 (steroid receptor RNA activator 1)
- SRCAP (Snf2 related CREBBP activator protein)
- STAT6 (signal transducer and activator of transcription 6)
- SUMO1 (small ubiquitin like modifier 1)
- SUMO2 (small ubiquitin like modifier 2)
- TAF9 (TATA-box binding protein associated factor 9)
- TBK1 (TANK binding kinase 1)
- THRA (thyroid hormone receptor alpha)
- THRB (thyroid hormone receptor beta)
- TP53 (tumor protein p53)
- TRIM21 (tripartite motif containing 21)
- TXNRD1 (thioredoxin reductase 1)
- TXNRD2 (thioredoxin reductase 2)
- UBC (ubiquitin C)
- UBR5 (ubiquitin protein ligase E3 component n-recognin 5)
- USO1 (USO1 vesicle transport factor)
- VDR (vitamin D receptor)
- WDHD1 (WD repeat and HMG-box DNA binding protein 1)
- YWHAH (tyrosine 3-monooxygenase/tryptophan 5-monooxygenase activation protein eta)

Set: NCOA2
nuclear receptor coactivator 2. The NCOA2 gene encodes nuclear receptor coactivator 2, which aids in the function of nuclear hormone receptors. Nuclear hormone receptors are conditional transcription factors that play important roles in various aspects of cell growth, development, and homeostasis by controlling expression of specific genes. Members of the nuclear hormone receptor superfamily, which includes the 5 steroid receptors and class II nuclear receptors (see below), are structurally characterized by 3 distinct domains: an N-terminal transcriptional activation domain, a central DNA-binding domain, and a C-terminal hormone-binding domain. Before the binding of hormone, steroid receptors, which are sometimes called class I of the nuclear hormone receptor family, remain inactive in a complex with heat-shock protein-90 (MIM 140571) and other stress family proteins. Binding of hormone induces critical conformational changes in steroid receptors that cause them to dissociate from the inhibitory complex, bind as homodimers to specific DNA enhancer elements associated with target genes, and modulate that gene's transcription. After binding to enhancer elements, transcription factors require transcriptional coactivator proteins to mediate their stimulation of transcription initiation (Hong et al., 1997 [PubMed 9111344]).[supplied by OMIM, Nov 2010] (NCBI Entrez Gene Database, 10499)
Link: http://www.ncbi.nlm.nih.gov/gene/10499
